aldehyde-lyase activity (GO:0016832)
Caenorhabditis elegans, WormEnrichr library Coexpression Predicted GO Molecular Function 2018

Set type: genes predicted for the term from their co-expression with genes already linked to it

Genes (173):
abhd-3.2, abt-4, AC3.5, ace-2, acl-7, aco-2, acox-1.4, acox-1.6, ads-1, alh-1, alh-11, alh-12, alh-3, alh-6, alh-9, amt-4, anmt-2, apy-1, aqp-7, aqp-8, asb-2, asg-2, asp-1, asp-2, asp-3,
asp-5, B0303.11, bar-1, bcat-1, best-14, bli-3, C04E12.4, C14H10.3, C18B2.5, C26B9.5, C31H5.6, C38H2.2, cah-4, cept-1, cpna-1, cpr-4, cpr-5, cpz-2, csq-1, ctsa-1.1, ctsa-1.2, ctsa-2, ctsa-3.1, cyp-33C9, daf-22,
dapk-1, dhcr-24, dhs-3, dnpp-1, dpyd-1, eat-17, eat-6, ech-5, eelo-2, elo-2, elo-3, elo-6, eppl-1, exc-15, F22E12.1, F32H5.1, F35C8.5, F56F10.1, fard-1, fat-6, fce-1, fshr-1, gba-1, gcp-2.1, gcst-1,
ges-1, gldc-1, glna-1, glt-1, gly-5, gly-8, gob-1, gon-1, got-1.2, gsnl-1, gst-36, gta-1, haao-1, haf-4, haf-9, him-4, hmit-1.3, hpd-1, hyl-2, inx-16, ipgm-1, itr-1, K02F3.2, K07E3.4, K12H4.7,
kat-1, kcc-1, kcc-2, ketn-1, klp-4, lev-11, ltah-1.2, mct-3, mct-4, mdh-1, men-1, mop-25.1, mppa-1, mrp-1, mrp-3, mxl-3, nas-37, nduf-9, nep-2, nhl-1, nhx-2, nhx-8, nkb-3, nuo-5, oatr-1,
pbo-4, pcp-1, pcp-2, pcp-3, pcp-4, pept-1, pept-3, pgp-3, pmt-1, pmt-2, prdh-1, ptc-3, R07E3.1, rack-1, rhr-1, sdha-1, slc-36.2, smd-1, spl-1, srf-3, sulp-7, T04B8.5, T10H10.2, T16G12.1, tba-4,
tdo-2, tnt-2, tpi-1, trak-1, ugt-12, ugt-17, ugt-21, ugt-58, unc-54, vha-11, vha-12, vha-16, vha-4, vha-5, vha-6, Y16B4A.2, Y32F6A.4, Y47G6A.5, Y7A5A.1, ZC434.9, zipt-13, zipt-2.1, zmp-3
